GO term: receptor signaling protein tyrosine kinase activator activity
Species: Bos taurus
Database: Gene Ontology annotations
Description: Binds to and increases the activity of a receptor signaling protein tyrosine kinase.
Identifier: GO:0030298
Synonyms: receptor signalling protein tyrosine kinase activator activity
Parent terms: is a protein tyrosine kinase activator activity
Aspect: molecular function
Evidence codes: IBA biological aspect of ancestor; IEA electronic annotation

Genes annotated directly (4):
- ALK (ALK receptor tyrosine kinase): enables, IEA
- ALKAL1 (ALK and LTK ligand 1): enables, IEA
- ALKAL2 (ALK and LTK ligand 2): enables, IEA; IBA
- CCL5 (C-C motif chemokine ligand 5): enables, IEA
